Arctogalidia trivirgata: curated Gene Ontology annotations
Source: UniProt-GOA
Evidence codes: ISS sequence or structural similarity

mitochondrial inner membrane (cellular component, GO:0005743)
- MT-CYB (Cytochrome b): located in, ISS
